# Barber-Say syndrome

Organism: Mus musculus
Source: Alliance of Genome Resources disease annotations
Evidence codes: IEA electronic annotation

A syndrome characterized by d by the association of excessive hair growth (hypertrichosis), papery thin and fragile (atrophic) skin, outward turned eyelids (ectropion) and a large mouth (macrostomia). It is that has material basis in heterozygous mutation in the TWIST2 gene on chromosome 2q37.

Associated genes (1):
- Twist2 (twist basic helix-loop-helix transcription factor 2): implicated via orthology, IEA based on TWIST2 (Hsa)

Identifier: DOID:0060549
Synonyms: BBRSAY; BSS; hypertrichosis, atrophic skin, ectropion, and macrostomia
Parent terms: is a syndrome; is a hypertrichosis; is a eyelid disease; is a Skin Abnormalities; is a Hypertelorism; is a Hirsutism; is a Macrostomia
